Organism: Macaca mulatta
Source: Gene Ontology annotations
Aspect: biological process
Evidence codes: IBA biological aspect of ancestor; IEA electronic annotation

Genes annotated directly (1):
- RETREG1: involved in, IEA; IBA

Genes annotated directly: involved in, IBA (12):
- ATG2A (autophagy related 2A)
- ATG2B (autophagy related 2B)
- ATG9A (autophagy related 9A)
- ATG9B (autophagy related 9B)
- BNIP3 (BCL2 interacting protein 3)
- RB1CC1 (RB1 inducible coiled-coil 1)
- RETREG2
- SNX30 (sorting nexin family member 30)
- SNX7 (sorting nexin 7)
- ULK1 (unc-51 like autophagy activating kinase 1)
- ULK2 (unc-51 like autophagy activating kinase 2)
- ULK3 (unc-51 like kinase 3)

Genes annotated directly: involved in, IEA (5):
RETREG3, GABARAP, DDRGK1, UBA5, UBAC2

Genes annotated directly: involved in, IBA; IEA (4):
STING1 UFC1 UFL1 UFM1

GO term: reticulophagy
The selective autohagy process in which parts of the endoplasmic reticulum are loaded into autophagosomes, delivered to the vacuole, and degraded in response to changing cellular conditions.
Identifier: GO:0061709
Synonyms: autophagy of the endoplasmic reticulum; autophagy of the ER; endoplasmic reticulum autophagy; ER autophagy; ER-phagy
Parent terms: is a macroautophagy
